Gene list: necrotizing fasciitis
Species: Homo sapiens
Database: Harmonizome dataset DISEASES Text-mining Gene-Disease Association Evidence Scores
Set type: disease
Association: gene-disease associations from automated text-mining of biomedical literature
Measurement: association by text-mining

Genes (61):
CCNF, SPEG, NLRP11, RAB3IL1, CRP, AZU1, FEZF1, FEZF2, CD46, IGLV5-48, C5AR1, F12, CAMP, SERPING1, SUMF2, PIK3C2A, GH2, RAET1E, NALF2, TLR2, ZFPM1, BMP2K, CACNA1B, RECK, CXCL8,
F2, ALB, DHX9, IL1B, NR4A1, DMBT1, GP2, PRIMA1, F13A1, GPR162, SERPINA5, HMGB1, ASPA, PADI4, F3, ADSL, TLR4, TNF, TNFRSF1B, SERPINA4, OR10T2, OGT, OR4F29, INS, LRSAM1,
F8, KLK1, SERPINC1, LAMP1, TSPO, IL6, PPT1, GH1, ELP1, TRIM37, F5
